Organism: Homo sapiens
Source: Harmonizome dataset Reactome Pathways
Set type: pathway
Association: protein-pathway associations from curated pathways
Measurement: association by literature curation

Genes (10):
- ORC2 (origin recognition complex subunit 2)
- CCNB1 (cyclin B1)
- ORC1 (origin recognition complex subunit 1)
- MCM8 (minichromosome maintenance 8 homologous recombination repair factor)
- CDC25A (cell division cycle 25A)
- ORC3 (origin recognition complex subunit 3)
- CDK1 (cyclin dependent kinase 1)
- ORC4 (origin recognition complex subunit 4)
- ORC5 (origin recognition complex subunit 5)
- ORC6 (origin recognition complex subunit 6)

Gene list: E2F-enabled inhibition of pre-replication complex formation
Link: http://www.reactome.org/PathwayBrowser/#/R-HSA-113507
